Organism: Homo sapiens
Source: miEAA, MNDR precursor

microRNAs (12):
- hsa-mir-1184-1
- hsa-mir-124-2
- hsa-mir-124-3
- hsa-mir-151a
- hsa-mir-1972-1
- hsa-mir-203a
- hsa-mir-371a
- hsa-mir-451a
- hsa-mir-486-1
- hsa-mir-509-1
- hsa-mir-663a
- hsa-mir-664a

microRNA set: Eosinophilic Esophagitis
